trichohepatoenteric syndrome 2
Rattus norvegicus, Alliance of Genome Resources disease annotations

A trichohepatoenteric syndrome that has material basis in homozygous or compound heterozygous mutation in the SKIV2L gene on chromosome 6p21.33.

Identifier: DOID:0111416
Synonyms: SKIC2 & SKIV2L-RELATED DISORDERS; SKIC2-RELATED CONDITION; THES2
Parent terms: is a trichohepatoenteric syndrome
Evidence codes: IEA electronic annotation

Associated genes (1):
- Skic2 (SKI2 subunit of superkiller complex): implicated via orthology, IEA based on SKI2 (Sce), SKIC2 (Hsa)
